follicle-stimulating hormone signaling pathway
Homo sapiens, Rat Genome Database Pathway Ontology annotations

Follicle-stimulating hormone signaling is important for the normal development and function of the ovaries and testes. It acts synergistically with the lutenizing hormone.

Identifier: PW:0001071
Synonyms: FSH signaling pathway
Parent terms: is a peptide and protein hormone signaling pathway
Evidence codes: EXP inferred from experiment; ISO sequence orthology

Genes annotated directly (1):
- MYH9 (myosin heavy chain 9): ISO PMID:20068007

Genes annotated directly: EXP from SMPDB (11):
ADCY2, CGA, CREB1, ESR1, FSHB, FSHR, GNAS, GNB1, GNG12, PPP1CA, PRKACB
